# lateral element

Organism: Bos taurus
Source: Gene Ontology annotations
Aspect: cellular component
Evidence codes: IBA biological aspect of ancestor; IEA electronic annotation; ISS sequence or structural similarity

A proteinaceous core found between sister chromatids during meiotic prophase.

Genes annotated directly (4):
- KASH5 (KASH domain containing 5): is active in, IBA
- MEI4 (meiotic double-stranded break formation protein 4): is active in, IBA | located in, IEA
- SYCP2 (synaptonemal complex protein 2): is active in, IBA | located in, IEA
- SYCP3 (synaptonemal complex protein 3): located in, ISS

Genes annotated directly: located in, IEA (7):
BLM, BRCA1, BRCA2, DMC1, RAD51, REC8, SMC1B

Identifier: GO:0000800
Synonyms: axial element
Parent terms: is a cellular anatomical structure; part of synaptonemal complex
